Wnt signaling pathway (part 2 of 2)
Homo sapiens, miEAA, KEGG mature

microRNAs, continued:
hsa-miR-4999-5p, hsa-miR-6821-5p, hsa-miR-4524b-3p, hsa-miR-548b-3p, hsa-miR-16-2-3p, hsa-miR-548ay-5p, hsa-miR-328-3p, hsa-miR-616-3p, hsa-miR-6835-5p, hsa-miR-340-5p, hsa-miR-2114-5p, hsa-miR-6072, hsa-miR-6833-5p, hsa-miR-5787, hsa-miR-548aa, hsa-miR-5002-5p, hsa-miR-571, hsa-miR-107, hsa-miR-296-3p, hsa-miR-3184-3p, hsa-miR-19a-3p, hsa-miR-6849-5p, hsa-miR-518c-3p, hsa-miR-7106-5p, hsa-miR-548ap-3p,
hsa-miR-4524a-5p, hsa-miR-519d-5p, hsa-miR-4432, hsa-miR-3200-5p, hsa-miR-3138, hsa-miR-6873-3p, hsa-let-7f-5p, hsa-miR-6786-5p, hsa-miR-6740-3p, hsa-miR-3605-5p, hsa-miR-2276-3p, hsa-miR-5189-3p, hsa-miR-1972, hsa-miR-338-3p, hsa-miR-557, hsa-miR-885-3p, hsa-miR-545-5p, hsa-miR-21-5p, hsa-miR-744-3p, hsa-miR-495-3p, hsa-miR-548o-5p, hsa-miR-149-5p, hsa-miR-4756-3p, hsa-miR-4534, hsa-miR-6772-3p,
hsa-miR-5699-5p, hsa-miR-548w, hsa-miR-3689c, hsa-miR-548ba, hsa-miR-512-5p, hsa-miR-5700, hsa-miR-4530, hsa-miR-4796-3p, hsa-miR-367-3p, hsa-miR-4324, hsa-miR-4707-3p, hsa-miR-6083, hsa-miR-4749-5p, hsa-miR-4298, hsa-miR-6814-3p, hsa-miR-6828-5p, hsa-miR-4279, hsa-miR-195-5p, hsa-miR-5690, hsa-miR-146b-5p, hsa-miR-6500-3p, hsa-miR-7856-5p, hsa-miR-5688, hsa-miR-216a-3p, hsa-miR-4319,
hsa-miR-497-3p, hsa-miR-4422, hsa-miR-5685, hsa-miR-3936, hsa-miR-708-5p, hsa-miR-182-5p, hsa-miR-95-5p, hsa-miR-4635, hsa-miR-6822-5p, hsa-miR-363-3p, hsa-miR-124-3p, hsa-miR-18b-5p, hsa-miR-657, hsa-miR-2681-5p, hsa-miR-100-5p, hsa-miR-7854-3p, hsa-miR-328-5p, hsa-miR-339-5p, hsa-miR-6882-5p, hsa-miR-3160-5p, hsa-miR-3188, hsa-miR-191-5p, hsa-miR-744-5p, hsa-miR-3126-5p, hsa-miR-3170,
hsa-miR-4526, hsa-miR-29c-5p, hsa-miR-188-5p, hsa-miR-1244, hsa-miR-6499-3p, hsa-miR-5581-3p, hsa-miR-3689f, hsa-miR-1261, hsa-miR-887-5p, hsa-miR-6130, hsa-miR-26a-1-3p, hsa-miR-1304-5p, hsa-miR-616-5p, hsa-miR-548x-5p, hsa-miR-4520-2-3p, hsa-miR-6840-3p, hsa-miR-138-5p, hsa-miR-6819-5p, hsa-miR-103a-2-5p, hsa-miR-4686, hsa-miR-508-3p, hsa-miR-208a-5p, hsa-miR-10a-3p, hsa-miR-494-3p, hsa-miR-548q,
hsa-miR-670-3p, hsa-miR-4721, hsa-miR-619-5p, hsa-miR-369-3p, hsa-miR-651-5p, hsa-miR-3913-5p, hsa-miR-519d-3p, hsa-miR-4779, hsa-miR-1267, hsa-miR-6854-5p, hsa-miR-1245a, hsa-miR-3618, hsa-miR-1270, hsa-miR-625-3p, hsa-miR-4717-5p, hsa-miR-96-5p, hsa-miR-591, hsa-miR-891b, hsa-miR-205-5p, hsa-miR-1228-3p, hsa-miR-3928-3p, hsa-miR-520f-3p, hsa-miR-148b-5p, hsa-miR-30b-5p, hsa-miR-580-3p,
hsa-miR-4276, hsa-miR-6823-3p, hsa-miR-5681a, hsa-miR-4761-5p, hsa-miR-4709-5p, hsa-miR-330-3p, hsa-miR-4680-5p, hsa-miR-376a-5p, hsa-miR-4703-5p, hsa-miR-210-3p, hsa-miR-2116-3p, hsa-miR-185-5p, hsa-miR-323a-3p, hsa-miR-6124, hsa-miR-4282, hsa-miR-1468-3p, hsa-miR-4495, hsa-miR-518f-5p, hsa-miR-133a-5p, hsa-miR-16-1-3p, hsa-miR-4643, hsa-miR-6810-5p, hsa-miR-7159-3p, hsa-miR-1255a, hsa-miR-5689,
hsa-miR-224-3p, hsa-miR-548c-3p, hsa-miR-5196-5p, hsa-miR-6870-3p, hsa-miR-519b-3p, hsa-miR-6890-3p, hsa-miR-3929, hsa-miR-330-5p, hsa-miR-27b-3p, hsa-miR-1185-2-3p, hsa-miR-8080, hsa-miR-371a-5p, hsa-miR-498-5p, hsa-miR-633, hsa-miR-376c-3p, hsa-miR-193b-3p, hsa-miR-323b-3p, hsa-miR-5587-3p, hsa-miR-6829-5p, hsa-miR-6764-3p, hsa-miR-34b-3p, hsa-miR-208b-5p, hsa-miR-3922-3p, hsa-miR-4746-3p, hsa-miR-92a-3p,
hsa-miR-1537-3p, hsa-miR-7706, hsa-miR-577, hsa-miR-542-3p, hsa-miR-4458, hsa-miR-627-3p, hsa-miR-3173-3p, hsa-miR-6858-3p, hsa-miR-384, hsa-miR-1296-3p, hsa-miR-1278, hsa-miR-3165, hsa-miR-6762-3p, hsa-miR-4509, hsa-miR-10b-5p, hsa-miR-153-3p, hsa-miR-5002-3p, hsa-miR-615-3p, hsa-miR-504-3p, hsa-miR-92b-5p, hsa-miR-5093, hsa-miR-6758-5p, hsa-miR-4261, hsa-miR-6134, hsa-miR-212-3p,
hsa-miR-629-3p, hsa-miR-671-5p, hsa-miR-5587-5p, hsa-miR-6790-5p, hsa-miR-6785-5p, hsa-miR-6513-5p, hsa-miR-4533, hsa-miR-130a-3p, hsa-miR-3065-5p, hsa-miR-876-3p, hsa-miR-1275, hsa-miR-34c-3p, hsa-miR-3666, hsa-miR-4311, hsa-miR-1287-5p, hsa-miR-1255b-2-3p, hsa-miR-548al, hsa-miR-3143, hsa-miR-5579-5p, hsa-miR-4668-3p, hsa-miR-4762-3p, hsa-miR-4665-5p, hsa-miR-218-5p, hsa-miR-559, hsa-miR-760,
hsa-miR-3909, hsa-miR-4503, hsa-miR-659-5p, hsa-miR-7113-3p, hsa-miR-4521, hsa-miR-6842-5p, hsa-miR-150-5p, hsa-miR-6729-3p, hsa-miR-877-3p, hsa-miR-3686, hsa-miR-125b-1-3p, hsa-miR-5006-3p, hsa-miR-4693-3p, hsa-miR-183-3p, hsa-miR-324-3p, hsa-miR-221-3p, hsa-miR-4708-5p, hsa-miR-7705, hsa-miR-4517, hsa-miR-1302, hsa-miR-1298-5p, hsa-miR-6779-5p, hsa-miR-576-3p, hsa-miR-548au-5p, hsa-miR-450a-5p,
hsa-miR-27a-3p, hsa-miR-371b-3p, hsa-miR-548o-3p, hsa-miR-548ah-3p, hsa-miR-30d-3p, hsa-miR-1199-3p, hsa-miR-30c-2-3p, hsa-miR-181d-5p, hsa-miR-6794-3p, hsa-miR-513a-5p, hsa-miR-6857-5p, hsa-miR-6880-5p, hsa-miR-8069, hsa-miR-17-3p, hsa-miR-663b, hsa-miR-4662a-5p, hsa-miR-4735-5p, hsa-miR-7850-5p, hsa-miR-4512, hsa-miR-483-5p, hsa-miR-548a-5p, hsa-miR-223-5p, hsa-miR-513a-3p, hsa-miR-1276, hsa-miR-520a-5p,
hsa-miR-2114-3p, hsa-miR-501-3p, hsa-miR-624-3p, hsa-miR-769-3p, hsa-miR-1264, hsa-miR-4255, hsa-miR-6515-3p, hsa-miR-6834-3p, hsa-miR-3911, hsa-miR-548n, hsa-miR-331-5p, hsa-miR-4723-5p, hsa-miR-7158-3p, hsa-miR-1207-5p, hsa-miR-6737-5p, hsa-miR-548h-3p, hsa-miR-4781-3p, hsa-miR-363-5p, hsa-miR-3919, hsa-miR-320a-3p, hsa-miR-601, hsa-miR-3606-3p, hsa-miR-4714-3p, hsa-miR-1205, hsa-miR-4639-3p,
hsa-miR-30b-3p, hsa-miR-4513, hsa-miR-3120-3p, hsa-miR-1250-3p, hsa-miR-365b-5p, hsa-miR-6778-3p, hsa-miR-1238-5p, hsa-miR-300, hsa-miR-642a-5p, hsa-miR-604, hsa-miR-6090, hsa-miR-5003-3p, hsa-miR-1827, hsa-miR-3158-5p, hsa-miR-4679, hsa-miR-509-3-5p, hsa-miR-5680, hsa-miR-1255b-5p, hsa-miR-1236-5p, hsa-miR-335-3p, hsa-miR-3976, hsa-miR-3159, hsa-miR-3185, hsa-miR-199a-5p, hsa-miR-8067,
hsa-miR-4251, hsa-miR-1226-5p, hsa-miR-4675, hsa-miR-5696, hsa-miR-378a-5p, hsa-miR-4477a, hsa-miR-6806-5p, hsa-miR-219a-1-3p, hsa-miR-4470, hsa-miR-4423-5p, hsa-miR-1226-3p, hsa-miR-548az-5p, hsa-miR-3681-3p, hsa-miR-32-3p, hsa-miR-1206, hsa-miR-6742-3p, hsa-miR-539-3p, hsa-miR-6874-5p, hsa-miR-6731-3p, hsa-miR-518e-3p, hsa-miR-4677-3p, hsa-miR-2115-3p, hsa-miR-618, hsa-miR-4690-3p, hsa-miR-1200,
hsa-miR-6851-3p, hsa-miR-885-5p, hsa-miR-3149, hsa-miR-365a-3p, hsa-miR-3150b-3p, hsa-miR-548x-3p, hsa-miR-6500-5p, hsa-miR-6761-5p, hsa-miR-4680-3p, hsa-miR-6783-3p, hsa-miR-7845-5p, hsa-miR-4757-5p, hsa-miR-302b-5p, hsa-miR-200c-3p, hsa-miR-767-5p, hsa-miR-25-5p, hsa-miR-301b-3p, hsa-miR-4446-3p, hsa-miR-548av-3p, hsa-miR-8066, hsa-miR-935, hsa-miR-555, hsa-miR-1251-5p, hsa-miR-4797-5p, hsa-miR-1343-3p,
hsa-miR-873-3p, hsa-miR-223-3p, hsa-miR-644a, hsa-miR-6877-5p, hsa-miR-5683, hsa-miR-6508-5p, hsa-miR-4722-5p, hsa-miR-4480, hsa-miR-3973, hsa-miR-4747-5p, hsa-miR-20a-5p, hsa-miR-4718, hsa-miR-6892-3p, hsa-miR-144-3p, hsa-miR-29b-3p, hsa-miR-516b-3p, hsa-miR-5583-3p, hsa-miR-6861-3p, hsa-miR-6780b-5p, hsa-miR-3142, hsa-miR-1251-3p, hsa-miR-126-3p, hsa-miR-520e-3p, hsa-miR-6755-5p, hsa-miR-197-3p,
hsa-miR-543, hsa-miR-4716-3p, hsa-miR-6732-3p, hsa-miR-4739, hsa-miR-505-3p, hsa-miR-4291, hsa-miR-1253, hsa-miR-4786-5p, hsa-miR-188-3p, hsa-miR-4474-3p, hsa-miR-8055, hsa-miR-5684, hsa-miR-6825-5p, hsa-miR-1233-5p, hsa-miR-4433b-3p, hsa-miR-5571-5p, hsa-miR-766-5p, hsa-miR-4695-3p, hsa-miR-6893-5p, hsa-miR-145-3p, hsa-miR-6504-3p, hsa-miR-4640-5p, hsa-miR-608, hsa-miR-4670-3p, hsa-miR-7977,
hsa-miR-7849-3p, hsa-miR-199a-3p, hsa-miR-663a, hsa-miR-605-3p, hsa-miR-6830-5p, hsa-miR-939-3p, hsa-miR-4776-5p, hsa-miR-98-5p, hsa-miR-221-5p, hsa-miR-411-5p, hsa-miR-490-3p, hsa-miR-1976, hsa-miR-5010-3p, hsa-miR-7110-3p, hsa-miR-3682-5p, hsa-miR-6809-5p, hsa-miR-5582-3p, hsa-miR-548p, hsa-miR-4763-3p, hsa-miR-4435, hsa-miR-5583-5p, hsa-miR-4716-5p, hsa-miR-4687-3p, hsa-miR-4465, hsa-miR-4744,
hsa-miR-4647, hsa-miR-302d-5p, hsa-miR-3646, hsa-miR-3977, hsa-miR-6730-3p, hsa-miR-449b-3p, hsa-miR-496, hsa-miR-600, hsa-miR-4682, hsa-miR-4469, hsa-miR-599, hsa-miR-548ar-5p, hsa-miR-579-3p, hsa-miR-103b, hsa-miR-5589-5p, hsa-miR-6768-3p, hsa-miR-4427, hsa-miR-1257, hsa-miR-30a-3p, hsa-miR-6847-3p, hsa-miR-765, hsa-miR-4468, hsa-miR-4672, hsa-miR-6769b-5p, hsa-miR-520h,
hsa-miR-376b-3p, hsa-miR-99b-3p, hsa-miR-1178-3p, hsa-miR-4755-3p, hsa-miR-487b-5p, hsa-miR-874-5p, hsa-miR-378g, hsa-miR-6802-5p, hsa-miR-186-3p, hsa-miR-1306-5p, hsa-let-7a-5p, hsa-miR-539-5p, hsa-miR-6895-3p, hsa-miR-7847-3p, hsa-miR-4691-3p, hsa-miR-6749-3p, hsa-miR-141-5p, hsa-miR-3622a-3p, hsa-miR-6127, hsa-miR-34c-5p, hsa-miR-6878-5p, hsa-miR-4313, hsa-miR-4486, hsa-miR-7-2-3p, hsa-miR-519c-3p,
hsa-miR-6743-5p, hsa-miR-409-5p, hsa-miR-34a-3p, hsa-miR-890, hsa-miR-1245b-5p, hsa-miR-8052, hsa-miR-8074, hsa-miR-3667-5p, hsa-miR-1207-3p, hsa-miR-610, hsa-miR-593-3p, hsa-miR-6507-3p, hsa-miR-548g-5p, hsa-miR-3622b-3p, hsa-miR-29a-5p, hsa-miR-4797-3p, hsa-miR-3136-5p, hsa-miR-411-3p, hsa-miR-129-1-3p, hsa-miR-4784, hsa-miR-3714, hsa-miR-200b-5p, hsa-miR-2467-5p, hsa-miR-6754-5p, hsa-miR-346,
hsa-miR-3127-3p, hsa-miR-6855-5p, hsa-miR-548k, hsa-miR-588, hsa-miR-5591-5p, hsa-miR-3651, hsa-miR-193a-3p, hsa-miR-519a-3p, hsa-miR-650, hsa-miR-570-3p, hsa-miR-3134, hsa-miR-135a-3p, hsa-miR-548z, hsa-miR-6868-3p, hsa-miR-4433a-5p, hsa-miR-379-3p, hsa-miR-511-3p, hsa-miR-4481, hsa-miR-7162-5p, hsa-miR-6739-5p, hsa-miR-548as-5p, hsa-miR-302b-3p, hsa-miR-455-3p, hsa-miR-6884-3p, hsa-miR-1277-5p,
hsa-miR-5088-5p, hsa-miR-2355-3p, hsa-let-7c-5p, hsa-miR-185-3p, hsa-miR-4691-5p, hsa-miR-507, hsa-miR-1180-5p, hsa-miR-5695, hsa-miR-548m, hsa-miR-4519, hsa-miR-141-3p, hsa-miR-92a-2-5p, hsa-miR-3663-5p, hsa-miR-222-3p, hsa-miR-4535, hsa-miR-6074, hsa-miR-4510, hsa-miR-150-3p, hsa-miR-6892-5p, hsa-miR-4724-5p, hsa-miR-3649, hsa-miR-101-5p, hsa-miR-6511a-5p, hsa-miR-8082, hsa-miR-499a-5p,
hsa-miR-7158-5p, hsa-miR-4777-5p, hsa-miR-2115-5p, hsa-miR-3654, hsa-miR-6730-5p, hsa-miR-1291, hsa-miR-4776-3p, hsa-miR-4756-5p, hsa-miR-1193, hsa-miR-3614-5p, hsa-miR-302d-3p, hsa-miR-4699-3p, hsa-miR-4760-5p, hsa-miR-4697-3p, hsa-miR-4446-5p, hsa-miR-4668-5p, hsa-miR-136-5p, hsa-miR-4732-3p, hsa-miR-937-5p, hsa-miR-3613-3p, hsa-miR-1256, hsa-miR-4704-3p, hsa-miR-3154, hsa-miR-337-3p, hsa-miR-4475,
hsa-miR-6864-3p, hsa-miR-3194-3p, hsa-miR-6132, hsa-miR-1263, hsa-miR-219a-2-3p, hsa-miR-3648, hsa-miR-429, hsa-miR-7852-3p, hsa-miR-676-3p, hsa-miR-548am-3p, hsa-miR-4284, hsa-miR-6128, hsa-miR-943, hsa-miR-4524b-5p, hsa-miR-3609, hsa-miR-1273h-5p, hsa-miR-8068, hsa-miR-4684-5p, hsa-miR-302c-5p, hsa-miR-670-5p, hsa-miR-4267, hsa-miR-3118, hsa-miR-135b-5p, hsa-miR-6875-3p, hsa-miR-6736-3p,
hsa-miR-3192-5p, hsa-miR-648, hsa-miR-5588-3p, hsa-miR-4764-3p, hsa-miR-548aq-5p, hsa-miR-2117, hsa-miR-6836-3p, hsa-miR-548ag, hsa-miR-4769-3p, hsa-miR-20a-3p, hsa-miR-122b-3p, hsa-miR-640, hsa-miR-6845-3p, hsa-miR-486-3p, hsa-miR-18a-5p, hsa-miR-6794-5p, hsa-miR-374b-3p, hsa-miR-6757-3p, hsa-miR-6741-3p, hsa-miR-4537, hsa-miR-4775, hsa-miR-6760-3p, hsa-miR-7111-5p, hsa-miR-196a-5p, hsa-miR-6818-5p,
hsa-miR-4750-3p, hsa-miR-875-5p, hsa-miR-342-3p, hsa-miR-922, hsa-miR-3120-5p, hsa-miR-30d-5p, hsa-miR-155-3p, hsa-miR-203a-5p, hsa-miR-513b-3p, hsa-miR-134-5p, hsa-miR-592, hsa-miR-1252-5p, hsa-miR-106b-5p, hsa-miR-7160-5p, hsa-miR-4306, hsa-miR-504-5p, hsa-miR-5008-5p, hsa-miR-154-5p, hsa-miR-1180-3p, hsa-miR-1247-3p, hsa-miR-6849-3p, hsa-miR-4715-5p, hsa-miR-202-5p, hsa-miR-425-5p, hsa-miR-6081,
hsa-miR-3659, hsa-miR-206, hsa-miR-4786-3p, hsa-miR-4327, hsa-miR-6867-3p, hsa-miR-3617-5p, hsa-miR-190a-3p, hsa-miR-1910-3p, hsa-miR-7152-5p, hsa-miR-184, hsa-miR-142-5p, hsa-miR-664a-3p, hsa-miR-106a-5p, hsa-miR-4287, hsa-miR-526b-5p, hsa-miR-5681b, hsa-miR-325, hsa-miR-8485, hsa-miR-629-5p, hsa-miR-3916, hsa-miR-5702, hsa-miR-1299, hsa-miR-23a-5p, hsa-miR-373-5p, hsa-miR-143-5p,
hsa-miR-6866-3p, hsa-miR-216a-5p, hsa-miR-6799-5p, hsa-miR-448, hsa-miR-4752, hsa-miR-518a-5p, hsa-miR-3183, hsa-miR-135a-5p, hsa-miR-548d-5p, hsa-miR-6843-3p, hsa-miR-942-5p, hsa-miR-5703, hsa-miR-6756-5p, hsa-miR-8060, hsa-miR-7110-5p, hsa-miR-6826-5p, hsa-miR-3164, hsa-miR-8062, hsa-miR-103a-3p, hsa-miR-491-5p, hsa-miR-153-5p, hsa-miR-5580-3p, hsa-miR-5011-5p, hsa-miR-4694-3p, hsa-miR-548a-3p,
hsa-miR-31-3p, hsa-miR-6744-3p, hsa-miR-548ar-3p, hsa-miR-6737-3p, hsa-miR-6077, hsa-miR-4505, hsa-miR-6824-3p, hsa-miR-4706, hsa-miR-6721-5p, hsa-miR-4667-3p, hsa-miR-33a-5p, hsa-miR-6751-5p, hsa-miR-3124-3p, hsa-miR-5000-3p, hsa-miR-4745-5p, hsa-miR-545-3p, hsa-miR-297, hsa-miR-208a-3p, hsa-miR-6807-5p, hsa-miR-7703, hsa-miR-3199, hsa-miR-664b-3p, hsa-miR-6867-5p, hsa-miR-101-3p, hsa-miR-6814-5p,
hsa-miR-1236-3p, hsa-miR-6789-3p, hsa-miR-3662, hsa-miR-516b-5p, hsa-miR-4700-3p, hsa-miR-15a-5p, hsa-miR-30a-5p, hsa-miR-7151-3p, hsa-miR-4687-5p, hsa-miR-6722-3p, hsa-miR-4664-5p, hsa-miR-518e-5p, hsa-miR-548ae-5p, hsa-miR-509-5p, hsa-miR-194-5p, hsa-miR-1825, hsa-miR-142-3p, hsa-miR-4310, hsa-miR-6873-5p, hsa-miR-1292-3p, hsa-miR-6842-3p, hsa-miR-1231, hsa-miR-938, hsa-miR-9-5p, hsa-miR-302a-3p,
hsa-miR-8073, hsa-miR-6872-5p, hsa-miR-4722-3p, hsa-miR-202-3p, hsa-miR-148b-3p, hsa-miR-127-3p, hsa-miR-301a-3p, hsa-miR-4768-5p, hsa-miR-6885-5p, hsa-miR-203b-3p, hsa-miR-3679-3p, hsa-miR-6715b-3p, hsa-miR-655-5p, hsa-miR-8059, hsa-miR-7106-3p, hsa-miR-7108-3p, hsa-miR-4506, hsa-miR-421, hsa-miR-4795-5p, hsa-miR-6865-3p, hsa-miR-3691-3p, hsa-miR-518d-5p, hsa-miR-6509-5p, hsa-miR-646, hsa-miR-944,
hsa-miR-541-3p, hsa-miR-148a-5p, hsa-miR-8063, hsa-miR-568, hsa-miR-27a-5p, hsa-miR-4455, hsa-miR-6732-5p, hsa-miR-6796-5p, hsa-miR-4734, hsa-miR-624-5p, hsa-miR-4275, hsa-miR-491-3p, hsa-miR-6797-5p, hsa-miR-3907, hsa-miR-489-3p, hsa-miR-3937, hsa-miR-654-5p, hsa-miR-3168, hsa-miR-3202, hsa-miR-6871-5p, hsa-miR-3152-3p, hsa-miR-3660, hsa-miR-145-5p, hsa-miR-5186, hsa-miR-3658,
hsa-miR-939-5p, hsa-miR-3689e, hsa-miR-3187-3p, hsa-miR-92a-1-5p, hsa-miR-4726-5p, hsa-miR-126-5p, hsa-miR-181a-2-3p, hsa-miR-6839-3p, hsa-miR-8083, hsa-miR-3974, hsa-miR-6715a-3p, hsa-miR-4438, hsa-miR-516a-3p, hsa-miR-1911-3p, hsa-miR-133b, hsa-miR-6501-5p, hsa-miR-1234-3p
